# Hey1 (hairy/enhancer-of-split related with YRPW motif 1) (part 3 of 4)

Organism: Mus musculus
Source: TFLink, small- and large-scale evidence

Targets, continued:
Mmp2, Mmp24, Mmp25, Mmp28, Mmp9, Mms19, Mms22l, Mmut, Mn1, Mnd1, Mnmip1, Mns1, Mnt, Mnx1, Moap1, Mob1a, Mob1b, Mob2, Mob3a, Mob3b, Mob3c, Mob4, Mobp, Mocos, Mocs1,
Mocs2, Mog, Mogat1, Mogs, Mok, Mon1a, Mon1b, Mon2, Morc1, Morc2a, Morc2b, Morc3, Morc4, Morf4l1, Morf4l2, Morn1, Morn2, Morn4, Morn5, Mosmo, Mospd2, Mov10, Mov10l1, Moxd1, Mpc1,
Mpc2, Mpdu1, Mpdz, Mpg, Mphosph10, Mphosph6, Mphosph8, Mphosph9, Mpi, Mpig6b, Mplkip, Mpnd, Mpo, Mpp1, Mpp2, Mpp3, Mpp7, Mpped1, Mpped2, Mprip, Mpst, Mpv17, Mpv17l, Mpv17l2, Mpz,
Mpzl1, Mpzl3, Mrap2, Mras, Mrc2, Mre11a, Mreg, Mrfap1, Mri1, Mrm1, Mrm2, Mrm3, Mrnip, Mro, Mroh1, Mroh5, Mroh6, Mroh8, Mrpl1, Mrpl10, Mrpl12, Mrpl13, Mrpl14, Mrpl15, Mrpl16,
Mrpl17, Mrpl18, Mrpl19, Mrpl2, Mrpl20, Mrpl21, Mrpl24, Mrpl27, Mrpl28, Mrpl3, Mrpl30, Mrpl32, Mrpl33, Mrpl34, Mrpl35, Mrpl36, Mrpl37, Mrpl39, Mrpl4, Mrpl40, Mrpl41, Mrpl43, Mrpl44, Mrpl45, Mrpl46,
Mrpl47, Mrpl48, Mrpl49, Mrpl51, Mrpl52, Mrpl54, Mrpl55, Mrpl57, Mrpl58, Mrpl9, Mrps10, Mrps11, Mrps12, Mrps14, Mrps15, Mrps16, Mrps17, Mrps18a, Mrps18b, Mrps18c, Mrps2, Mrps21, Mrps22, Mrps23, Mrps24,
Mrps25, Mrps26, Mrps27, Mrps28, Mrps31, Mrps33, Mrps35, Mrps5, Mrps6, Mrps7, Mrps9, Mrrf, Mrs2, Mrtfa, Mrtfb, Mrto4, Msantd2, Msantd3, Msc, Msh2, Msh3, Msh4, Msh5, Msh6, Msi1,
Msi2, Msl1, Msl2, Msl3, Msl3l2, Msln, Msmo1, Msmp, Msn, Msrb1, Msrb2, Msrb3, Mst1r, Msto1, Msx3, Mt-Cyb, Mt1, Mt2, Mt3, Mt4, Mta1, Mta2, Mta3, Mtarc1, Mtarc2,
Mtbp, Mtch1, Mtch2, Mtcl1, Mtcl2, Mtcl3, Mtco2, Mtcp1, Mtdh, Mterf2, Mterf3, Mterf4, Mtf1, Mtf2, Mtfmt, Mtfp1, Mtfr1, Mtfr1l, Mtfr2, Mtg1, Mtg2, Mthfd1, Mthfd1l, Mthfd2l, Mthfr,
Mthfs, Mthfsd, Mtif2, Mtif3, Mtln, Mtm1, Mtmr1, Mtmr10, Mtmr11, Mtmr12, Mtmr14, Mtmr2, Mtmr3, Mtmr4, Mtmr6, Mtmr7, Mtmr9, Mtnap1, Mtnd1, Mtnd2, Mtnd5, Mtnd6, Mtnr1a, Mtnr1b, Mto1,
Mtor, Mtpap, Mtpn, Mtr, Mtres1, Mtrex, Mtrf1l, Mtrr, Mtss1, Mtss2, Mttp, Mturn, Mtus1, Mtus2, Mtx1, Mtx2, Mtx3, Muc4, Mul1, Mus81, Mutyh, Mvb12b, Mvd, Mvk, Mvp,
Mxd1, Mxd3, Mxd4, Mxi1, Mxra7, Mxra8, Myadml2, Myb, Mybbp1a, Mybl2, Mybpc1, Myc, Mycbp, Mycbp2, Mycbpap, Mycl, Mycn, Myd88, Mydgf, Myg1, Myh10, Myh14, Myh9, Myl12a, Myl12b,
Myl2, Myl4, Myl6, Myl6b, Myl9, Mylip, Mylk, Mylk2, Mylpf, Mymx, Mynn, Myo10, Myo15b, Myo18a, Myo19, Myo1b, Myo1c, Myo1d, Myo1e, Myo1h, Myo3a, Myo3b, Myo5a, Myo5b, Myo6,
Myo9a, Myo9b, Myocd, Myorg, Mypop, Myrf, Myrip, Mysm1, Myt1, Myt1l, Myzap, Mzf1, Mzt1, Mzt2, N4bp1, N4bp2, N4bp2l1, N4bp2l2, N4bp3, Naa10, Naa11, Naa12, Naa15, Naa16, Naa25,
Naa30, Naa35, Naa38, Naa40, Naa50, Naa60, Nab1, Nab2, Nabp1, Nabp2, Nacc1, Nacc2, Nadk, Nadk2, Nadsyn1, Nae1, Naf1, Naga, Nagk, Naglu, Nagpa, Nags, Nalf1, Nalf2, Nampt,
Nanog, Nanos1, Nanp, Nans, Nap1l1, Nap1l4, Nap1l5, Napa, Napb, Napepld, Napg, Napsa, Narf, Nars1, Nars2, Nasp, Nat10, Nat3, Nat8f1, Nat8l, Nat9, Natd1, Nav1, Nav2, Naxd,
Naxe, Nbdy, Nbea, Nbeal1, Nbeal2, Nbl1, Nbn, Nbr1, Ncald, Ncam1, Ncam2, Ncan, Ncapd2, Ncapg, Ncapg2, Ncaph, Ncbp1, Ncbp2, Ncbp2as2, Ncbp3, Ncdn, Nceh1, Ncf1, Ncf2, Ncf4,
Nck1, Nckap1, Nckap5, Nckap5l, Nckipsd, Ncln, Ncmap, Ncoa1, Ncoa2, Ncoa4, Ncoa5, Ncoa6, Ncoa7, Ncor2, Ncs1, Ncstn, Ndc1, Ndc80, Nde1, Ndel1, Ndfip1, Ndfip2, Ndn, Ndnf, Ndor1,
Ndrg1, Ndrg2, Ndrg3, Ndrg4, Ndst1, Ndst3, Ndufa1, Ndufa10, Ndufa11, Ndufa12, Ndufa13, Ndufa5, Ndufa6, Ndufa7, Ndufa8, Ndufab1, Ndufaf1, Ndufaf2, Ndufaf3, Ndufaf4, Ndufaf5, Ndufaf7, Ndufaf8, Ndufb10, Ndufb11,
Ndufb11b, Ndufb2, Ndufb3, Ndufb4, Ndufb5, Ndufb6, Ndufb7, Ndufb8, Ndufb9, Ndufc1, Ndufc2, Ndufs1, Ndufs2, Ndufs3, Ndufs4, Ndufs5, Ndufs6, Ndufs7, Ndufs8, Ndufv1, Ndufv2, Ndufv3, Nebl, Necab1, Necab2,
Necab3, Necap1, Necap2, Nectin1, Nectin2, Nectin3, Nectin4, Nedd1, Nedd4, Nedd4l, Nedd8, Nefl, Nefm, Negr1, Neil1, Neil2, Neil3, Nek1, Nek11, Nek2, Nek3, Nek4, Nek5, Nek6, Nek7,
Nek8, Nek9, Nelfa, Nelfb, Nelfcd, Nelfe, Nell1, Nell2, Nemf, Nemp1, Nemp2, Net1, Neto1, Neu1, Neu2, Neu3, Neurl1a, Neurl1b, Neurl2, Neurl4, Neurod1, Neurod4, Neurog1, Neurog3, Nexmif,
Nexn, Nf1, Nf2, Nfam1, Nfasc, Nfat5, Nfatc2, Nfatc2ip, Nfatc3, Nfe2l1, Nfe2l2, Nfe2l3, Nfia, Nfib, Nfic, Nfil3, Nfix, Nfkb1, Nfkb2, Nfkbia, Nfkbib, Nfkbid, Nfkbie, Nfkbil1, Nfkbiz,
Nfrkb, Nfs1, Nfu1, Nfx1, Nfxl1, Nfya, Nfyb, Nfyc, Ngb, Ngdn, Ngef, Ngf, Ngly1, Nhej1, Nherf1, Nherf2, Nhlrc1, Nhlrc2, Nhlrc3, Nhp2, Nhs, Nhsl1, Nhsl2, Niban1, Niban2,
Niban3, Nicol1, Nid1, Nid2, Nif3l1, Nifk, Nim1k, Nin, Ninj1, Ninj2, Ninl, Nip7, Nipa2, Nipal1, Nipal2, Nipal3, Nipbl, Nipsnap1, Nipsnap2, Nipsnap3a, Nipsnap3b, Nisch, Nit1, Nit2, Nkain1,
Nkain2, Nkain3, Nkain4, Nkapd1, Nkapl, Nkd1, Nkd2, Nkiras1, Nkiras2, Nkpd1, Nkrf, Nktr, Nkx1-1, Nkx1-2, Nkx2-2, Nkx2-9, Nkx3-1, Nkx6-2, Nle1, Nlgn1, Nlgn2, Nlgn3, Nlk, Nln, Nlrc3,
Nlrx1, Nmbr, Nmd3, Nme1, Nme2, Nme3, Nme4, Nme6, Nmnat1, Nmnat2, Nmnat3, Nmral1, Nmrk1, Nmt1, Nmt2, Nmu, Nnat, Nnt, Noa1, Noazfp, Nob1, Nobox, Noc2l, Noc3l, Noc4l,
Noct, Nod1, Nod2, Nog, Nol10, Nol11, Nol12, Nol3, Nol4, Nol4l, Nol6, Nol7, Nol8, Nol9, Nolc1, Nono, Nop10, Nop14, Nop16, Nop2, Nop53, Nop56, Nop58, Nop9, Nopchap1,
Nos1, Nos1ap, Nosip, Notch1, Notch3, Notch4, Notum, Nova1, Nova2, Nox4, Noxa1, Noxo1, Npas1, Npas2, Npat, Npb, Npc1, Npc2, Npcd, Npdc1, Npepl1, Npepps, Npffr1, Npffr2, Nphp1,
Nphp3, Nphp4, Nphs1, Nphs2, Npl, Nploc4, Npm1, Npnt, Nppa, Nppb, Nppc, Npr1, Npr2, Npr3, Nprl2, Nprl3, Nptn, Nptx1, Nptxr, Npw, Npy, Npy1r, Npy2r, Npy4r, Npy5r,
Nqo1, Nqo2, Nr0b1, Nr1d1, Nr1d2, Nr1h2, Nr1h3, Nr2c1, Nr2c2, Nr2c2ap, Nr2e3, Nr2f1, Nr2f2, Nr2f6, Nr3c2, Nr4a1, Nr4a2, Nr4a3, Nr5a1, Nr5a2, Nr6a1, Nradd, Nras, Nrbf2, Nrbp1,
Nrbp2, Nrcam, Nrdc, Nrde2, Nrep, Nrf1, Nrg1, Nrg2, Nrg3, Nrg4, Nrgn, Nrip1, Nrk, Nrm, Nrn1, Nrn1l, Nrp1, Nrp2, Nrros, Nrsn1, Nrtn, Nrxn1, Nrxn2, Nrxn3, Nsa2,
Nsd1, Nsd2, Nsd3, Nsdhl, Nsf, Nsfl1c, Nsg1, Nsg2, Nsl1, Nsmaf, Nsmce1, Nsmce2, Nsmce3, Nsmce4a, Nsmf, Nsrp1, Nsun2, Nsun3, Nsun4, Nsun5, Nsun6, Nsun7, Nt5c, Nt5c1a, Nt5c2,
Nt5c3, Nt5c3b, Nt5dc1, Nt5dc3, Nt5e, Nt5el, Nt5m, Ntan1, Ntaq1, Ntf3, Ntf5, Nthl1, Ntm, Ntmt1, Ntn1, Ntn3, Ntng2, Ntpcr, Ntrk1, Ntrk2, Ntrk3, Ntsr1, Nuak1, Nuak2, Nub1,
Nubp1, Nubp2, Nubpl, Nucb2, Nucks1, Nucleolin, Nudc, Nudcd1, Nudcd2, Nudcd3, Nudt1, Nudt14, Nudt16, Nudt17, Nudt19, Nudt2, Nudt21, Nudt22, Nudt3, Nudt4, Nudt5, Nudt6, Nudt8, Nudt9, Nuf2,
Nufip1, Nufip2, Numa1, Numb, Numbl, Nup107, Nup133, Nup153, Nup155, Nup188, Nup205, Nup210, Nup214, Nup35, Nup37, Nup42, Nup50, Nup54, Nup58, Nup62cl, Nup85, Nup88, Nup93, Nupr1, Nupr2,
Nus1, Nusap1, Nutf2, Nvl, Nwd1, Nwd2, Nxf1, Nxn, Nxnl2, Nxpe3, Nxph1, Nxph2, Nxph3, Nxph4, Nxt1, Nxt2, Nyap1, Nyap2, Nynrin, Oacyl, Oaf, Oard1, Oas1a, Oas1e, Oas1g,
Oas3, Oasl1, Oat, Oaz1, Oaz2, Obi1, Obsl1, Oc90, Ocel1, Ociad1, Ociad2, Ocln, Ocrl, Odad1, Odad3, Odad4, Odc1, Odf2, Odf2l, Odr4, Ofd1, Oga, Ogdh, Ogdhl, Ogfod1,
Ogfod2, Ogfod3, Ogfr, Ogfrl1, Ogg1, Ogt, Oip5, Ola1, Olfm1, Olfm3, Olfml2a, Olfml2b, Olfml3, Olig2, Olig3, Oma1, Omg, Onecut1, Onecut2, Onecut3, Opa1, Opa3, Opcml, Ophn1, Oplah,
Oprd1, Oprm1, Optc, Optn, Or10ak16, Or11m3, Or2t45, Or52n4, Orai1, Orai2, Orai3, Orc1, Orc2, Orc3, Orc4, Orc5, Orc6, Ormdl1, Ormdl2, Ormdl3, Osbp, Osbp2, Osbpl10, Osbpl11, Osbpl1a,
Osbpl2, Osbpl3, Osbpl5, Osbpl6, Osbpl7, Osbpl8, Osbpl9, Oser1, Osgep, Osgepl1, Osgin2, Osmr, Osr2, Ost4, Ostc, Ostf1, Ostm1, Otop1, Otop2, Otp, Otub1, Otub2, Otud1, Otud3, Otud4,
Otud5, Otud6b, Otud7a, Otud7b, Otulin, Otulinl, Otx1, Ovca2, Ovol1, Ovol2, Oxa1l, Oxct1, Oxct2a, Oxct2b, Oxld1, Oxnad1, Oxr1, Oxsm, Oxsr1, Oxtr, P2rx2, P2rx3, P2rx4, P2rx5, P2rx6,
P2rx7, P2ry1, P2ry2, P2ry6, P3h1, P3h3, P3h4, P4ha1, P4ha2, P4ha3, P4hb, P4htm, Pa2g4, Pabir1, Pabir2, Pabpc1, Pabpc1l, Pabpc2, Pabpc4, Pabpc4l, Pabpn1, Pacrg, Pacrgl, Pacs1, Pacs2,
Pacsin1, Pacsin2, Pacsin3, Padi2, Padi4, Paf1, Pafah1b1, Pafah1b2, Pafah1b3, Pafah2, Pag1, Pagr1a, Pagr1b, Paics, Paip1, Paip2, Paip2b, Pak1, Pak1ip1, Pak2, Pak3, Pak4, Pak6, Pakap, Palb2,
Pald1, Palld, Palm, Palm3, Palmd, Pals1, Pals2, Pam, Pam16, Pan3, Pank1, Pank2, Panx1, Paox, Papola, Papolb, Papolg, Papss1, Paqr3, Paqr4, Paqr5, Paqr6, Paqr7, Paqr9, Pard3,
Pard3b, Pard6a, Pard6b, Pard6g, Parg, Park7, Parl, Parm1, Parn, Parp10, Parp11, Parp12, Parp14, Parp16, Parp2, Parp3, Parp4, Parp6, Parp8, Parp9, Parpbp, Pars2, Parva, Parvb, Pask,
Pate2, Patl1, Patl2, Patz1, Pawr, Pax1, Pax2, Pax3, Pax5, Pax6, Pax7, Paxbp1, Paxip1, Paxx, Pbdc1, Pbk, Pbld1, Pbld2, Pbp2, Pbrm1, Pbx1, Pbx2, Pbx3, Pbx4, Pbxip1,
Pcbd1, Pcbd2, Pcbp1, Pcbp2, Pcbp3, Pcbp4, Pcca, Pccb, Pcdh1, Pcdh10, Pcdh17, Pcdh18, Pcdh19, Pcdh7, Pcdh8, Pcdh9, Pcdha4b, Pcdhac1, Pcdhac2, Pcdhga1, Pcdhga2, Pcdhga4, Pcdhga7, Pcdhgb2, Pcdhgc3,
Pcdhgc4, Pced1a, Pced1b, Pcf11, Pcgf1, Pcgf2, Pcgf3, Pcgf5, Pcgf6, Pcid2, Pcif1, Pclo, Pcm1, Pcmt1, Pcmtd1, Pcmtd2, Pcna, Pcnp, Pcnt, Pcnx1, Pcnx2, Pcnx3, Pcnx4, Pcolce, Pcp4l1,
Pcsk1n, Pcsk2, Pcsk4, Pcsk5, Pcsk6, Pcsk7, Pctp, Pcx, Pcyox1, Pcyox1l, Pcyt1a, Pcyt1b, Pcyt2, Pdap1, Pdcd10, Pdcd11, Pdcd2, Pdcd2l, Pdcd5, Pdcd6, Pdcd6ip, Pdcd7, Pdcl, Pdcl3, Pde10a,
Pde11a, Pde12, Pde1b, Pde3b, Pde4a, Pde4b, Pde4c, Pde4d, Pde4dip, Pde5a, Pde6d, Pde7a, Pde7b, Pde8a, Pde8b, Pde9a, Pdf, Pdgfa, Pdgfc, Pdgfd, Pdgfra, Pdha1, Pdhb, Pdhx, Pdia3,
Pdia4, Pdia5, Pdia6, Pdik1l, Pdk1, Pdk2, Pdk3, Pdk4, Pdlim1, Pdlim2, Pdlim3, Pdlim4, Pdlim5, Pdlim7, Pdp1, Pdp2, Pdpk1, Pdpn, Pdpr, Pdrg1, Pds5a, Pds5b, Pdss1, Pdss2, Pdx1,
Pdxdc1, Pdxk, Pdxp, Pdyn, Pdzd11, Pdzd2, Pdzd4, Pdzd7, Pdzd8, Pdzk1, Pdzrn3, Pea15a, Peak1, Pear1, Pebp1, Pecam1, Pecr, Peds1, Pef1, Peg10, Peg3, Peli1, Peli2, Peli3, Pelo,
Pelp1, Pemt, Penk, Pepd, Per1, Per2, Per3, Perp, Pes1, Pet117, Pex1, Pex10, Pex11a, Pex11b, Pex11g, Pex12, Pex13, Pex14, Pex16, Pex3, Pex5, Pex5l, Pex6, Pex7, Pfas,
Pfdn2, Pfdn4, Pfdn5, Pfdn6, Pfkfb1, Pfkfb2, Pfkfb3, Pfkfb4, Pfkl, Pfkp, Pfn1, Pfn2, Pfn4, Pgam1, Pgam2, Pgam5, Pgap1, Pgap2, Pgap3, Pgap4, Pgap6, Pgbd1, Pgbd5, Pgd, Pgf,
Pgghg, Pggt1b, Pgk1, Pgls, Pgm2, Pgm2l1, Pgm3, Pgm5, Pgp, Pgpep1, Pgpep1l, Pgr, Pgr15l, Pgrmc1, Pgrmc2, Pgs1, Phactr1, Phactr2, Phactr3, Phactr4, Phax, Phb1, Phb2, Phc2, Pheta1,
Pheta2, Phf1, Phf10, Phf12, Phf13, Phf14, Phf19, Phf2, Phf20, Phf20l1, Phf21a, Phf21b, Phf23, Phf24, Phf3, Phf5a, Phf6, Phf7, Phf8, Phgdh, Phip, Phka1, Phkb, Phkg1, Phlda1,
Phlda2, Phlda3, Phldb1, Phldb2, Phldb3, Phlpp1, Phlpp2, Phospho1, Phospho2, Phox2a, Phpt1, Phrf1, Phtf1, Phtf2, Phyh, Phyhip, Phyhipl, Phykpl, Pi4k2a, Pi4k2b, Pi4ka, Pi4kb, Pianp, Pias1, Pias2,
Pias3, Pias4, Pibf1, Picalm, Pick1, Pid1, Pidd1, Pierce2, Piezo1, Piezo2, Pif1, Piga, Pigb, Pigc, Pigf, Pigh, Pigl, Pign, Pigo, Pigp, Pigq, Pigs, Pigt, Pigu, Pigv,
Pigw, Pigx, Pigz, Pih1d1, Pih1d2, Pik3ap1, Pik3c2a, Pik3c2b, Pik3c3, Pik3ca, Pik3cb, Pik3cd, Pik3ip1, Pik3r1, Pik3r2, Pik3r3, Pik3r4, Pik3r5, Pikfyve, Pim2, Pim3, Pimreg, Pink1, Pinlyp, Pinx1,
Pip4k2a, Pip4k2b, Pip4k2c, Pip4p1, Pip4p2, Pip5k1a, Pip5k1b, Pip5k1c, Pip5kl1, Pipox, Pir, Pisd, Pithd1, Pitpna, Pitpnb, Pitpnc1, Pitpnm1, Pitpnm2, Pitpnm3, Pitrm1, Pitx1, Pitx2, Pitx3, Piwil1, Piwil2,
Pja1, Pja2, Pjvk, Pkd1, Pkd2, Pkd2l2, Pkdcc, Pkdrej, Pkia, Pkib, Pkig, Pkm, Pkmyt1, Pkn1, Pkn2, Pkn3, Pknox1, Pknox2, Pkp1, Pkp2, Pkp3, Pkp4, Pla2g12a, Pla2g12b, Pla2g15,
Pla2g2c, Pla2g5, Pla2g6, Pla2g7, Plaa, Plaat1, Plaat3, Plaat5, Plag1, Plagl1, Plagl2, Plat, Plau, Plaur, Plbd1, Plbd2, Plcb1, Plcb2, Plcb3, Plcb4, Plcd1, Plcd3, Plcd4, Plce1, Plcg1,
Plcg2, Plch1, Plch2, Plcl1, Plcl2, Plcxd1, Plcxd2, Pld1, Pld2, Pld3, Pld4, Pld5, Pld6, Plec, Plek2, Plekha1, Plekha2, Plekha3, Plekha4, Plekha5, Plekha7, Plekha8, Plekhb1, Plekhb2, Plekhd1,
Plekhf1, Plekhf2, Plekhg1, Plekhg2, Plekhg3, Plekhg4, Plekhg5, Plekhh1, Plekhh3, Plekhj1, Plekhm2, Plekhm3, Plekho1, Plekho2, Plgrkt, Plin2, Plin5, Plk2, Plk3, Plk4, Plk5, Pllp, Plod1, Plod2, Plod3,
Plp2, Plpbp, Plpp1, Plpp2, Plpp4, Plpp5, Plpp6, Plpp7, Plppr1, Plppr2, Plppr3, Plppr4, Plppr5, Plrg1, Pls1, Pls3, Plscr1, Plscr3, Pltp, Plvap, Plxdc2, Plxna1, Plxna2, Plxna3, Plxna4,
Plxnb1, Plxnb2, Plxnc1, Pm20d2, Pmaip1, Pmepa1, Pml, Pmm1, Pmm2, Pmp22, Pmpca, Pmpcb, Pms1, Pms2, Pmvk, Pnck, Pnisr, Pnkd, Pnkp, Pnldc1, Pnma2, Pnma8b, Pnmt, Pnn, Pno1,
Pnp, Pnpla1, Pnpla2, Pnpla6, Pnpla7, Pnpla8, Pnpo, Pnpt1, Pnrc1, Pnrc2, Poc1a, Poc1b, Poc5, Podn, Podnl1, Podxl2, Pofut1, Pofut2, Pofut4, Pogk, Poglut1, Poglut2, Pogz, Pola1, Pola2,
Polb, Pold1, Pold2, Pold3, Poldip2, Poldip3, Pole, Pole2, Pole3, Pole4, Polg, Polg2, Polh, Poli, Polk, Poll, Polm, Poln, Polr1a, Polr1b, Polr1c, Polr1d, Polr1f, Polr1g, Polr1h,
Polr1has, Polr2a, Polr2b, Polr2c, Polr2d, Polr2e, Polr2f, Polr2g, Polr2h, Polr2i, Polr2j, Polr2l, Polr2m, Polr3a, Polr3b, Polr3c, Polr3d, Polr3e, Polr3f, Polr3g, Polr3gl, Polr3h, Polr3k, Polrmt, Pom121l2,
Pomc, Pomgnt1, Pomgnt2, Pomk, Pomp, Pomt1, Pomt2, Pon2, Pon3, Pop1, Pop4, Pop5, Pop7, Popdc1, Popdc3, Por, Porcn, Pot1a, Pot1b, Pou2af3, Pou2f1, Pou2f2, Pou4f1, Pou4f2, Pou4f3,
Pou5f1, Pou6f1, Ppa1, Ppa2, Ppan, Ppara, Ppard, Ppargc1b, Ppat, Ppcdc, Ppcs, Ppdpf, Ppfia1, Ppfia3, Ppfibp1, Ppfibp2, Pphln1, Ppia, Ppib, Ppic, Ppid, Ppie, Ppif, Ppig, Ppih,
Ppil1, Ppil2, Ppil3, Ppil4, Ppil6, Ppip5k1, Ppip5k2, Ppl, Ppm1a, Ppm1b, Ppm1d, Ppm1e, Ppm1f, Ppm1g, Ppm1h, Ppm1j, Ppm1k, Ppm1l, Ppm1m, Ppme1, Ppp1ca, Ppp1cb, Ppp1cc, Ppp1r10, Ppp1r11,
Ppp1r12a, Ppp1r12b, Ppp1r12c, Ppp1r13b, Ppp1r13l, Ppp1r14a, Ppp1r14b, Ppp1r15a, Ppp1r15b, Ppp1r16a, Ppp1r16b, Ppp1r18, Ppp1r1b, Ppp1r2, Ppp1r21, Ppp1r26, Ppp1r35, Ppp1r36, Ppp1r36dn, Ppp1r37, Ppp1r3b, Ppp1r3c, Ppp1r3d, Ppp1r3e, Ppp1r3f,
Ppp1r42, Ppp1r7, Ppp1r8, Ppp1r9a, Ppp1r9b, Ppp2ca, Ppp2cb, Ppp2r1a, Ppp2r1b, Ppp2r2a, Ppp2r2b, Ppp2r2c, Ppp2r2d, Ppp2r3a, Ppp2r3d, Ppp2r5a, Ppp2r5b, Ppp2r5c, Ppp2r5d, Ppp2r5e, Ppp3ca, Ppp3cb, Ppp3cc, Ppp3r1, Ppp4c,
Ppp4r1, Ppp4r2, Ppp4r3a, Ppp4r3b, Ppp5c, Ppp6r1, Ppp6r3, Pprc1, Ppt1, Ppt2, Pptc7, Ppwd1, Pqbp1, Pradc1, Praf2, Prag1, Pramel1, Prc1, Prcd, Prcp, Prdm1, Prdm10, Prdm11, Prdm13, Prdm14,
Prdm15, Prdm16, Prdm2, Prdm4, Prdm5, Prdm6, Prdm9, Prdx1, Prdx2, Prdx3, Prdx5, Prdx6, Preb, Prelid1, Prelid2, Prelid3a, Prelid3b, Prep, Prepl, Prex1, Prickle1, Prickle2, Prickle3, Prickle4, Prim2,
Primpol, Prkaa1, Prkaa2, Prkab1, Prkab2, Prkaca, Prkacb, Prkag1, Prkag2, Prkag3, Prkar1a, Prkar1b, Prkar2a, Prkar2b, Prkca, Prkcb, Prkcd, Prkce, Prkcg, Prkch, Prkci, Prkcq, Prkcsh, Prkcz, Prkd2,
Prkd3, Prkdc, Prkg1, Prkg2, Prkn, Prkra, Prkrip1, Prkx, Prlhr, Prm2, Prmt2, Prmt3, Prmt5, Prmt6, Prmt7, Prmt8, Prmt9, Prn, Prnd, Prnp, Prob1, Prodh, Prok2, Prokr2, Prom2,
Prop1, Prorp, Prorsd1, Pros1, Proser1, Proser2, Proser3, Prox1, Prpf19, Prpf3, Prpf31, Prpf38a, Prpf38b, Prpf39, Prpf4, Prpf40a, Prpf40b, Prpf4b, Prpf6, Prpf8, Prps1, Prps1l3, Prps2, Prpsap1, Prpsap2,
Prr11, Prr12, Prr14, Prr14l, Prr15, Prr15l, Prr16, Prr18, Prr23a1, Prr23a2, Prr3, Prr36, Prr5, Prr5l, Prr7, Prrc1, Prrc2a, Prrc2b, Prrc2c, Prrg1, Prrg2, Prrg3, Prrg4, Prrt1, Prrt1b,
Prrt2, Prrt3, Prrt4, Prrx2, Prss16, Prss23, Prss27, Prss32, Prss35, Prss36, Prss38, Prss41, Prss42, Prss44, Prss45, Prss48, Prss57, Prtn3, Prune1, Prune2, Prx, Prxl2a, Prxl2b, Prxl2c, Psap,
Psat1, Psd, Psd2, Psd3, Psd4, Psen1, Psen2, Psenen, Psg16, Psip1, Pskh1, Psma1, Psma2, Psma3, Psma4, Psma5, Psma6, Psma7, Psma8, Psmb1, Psmb2, Psmb3, Psmb4, Psmb5, Psmb6,
Psmb9, Psmc2, Psmc3, Psmc3ip, Psmc4, Psmc6, Psmd1, Psmd11, Psmd12, Psmd13, Psmd14, Psmd2, Psmd3, Psmd4, Psmd5, Psmd6, Psmd7, Psmd8, Psmd9, Psme1, Psme2, Psme3, Psme3ip1, Psme4, Psmf1,
Psmg1, Psmg2, Psmg3, Psors1c2, Pspc1, Psph, Psrc1, Pstk, Pstpip1, Pstpip2, Ptbp1, Ptbp2, Ptbp3, Ptcd1, Ptcd2, Ptcd3, Ptch1, Ptch2, Ptchd1, Ptchd1as, Ptchd3, Ptdss2, Pten, Ptger3, Ptger4,
Ptges, Ptges2, Ptges3, Ptges3l, Ptgfrn, Ptgir, Ptgis, Ptgr1, Ptgr2, Ptgr3, Ptgs1, Ptgs2, Pth1r, Pthlh, Ptk2, Ptk2b, Ptk7, Ptma, Ptms, Ptov1, Ptp4a1, Ptp4a2, Ptp4a3, Ptpa, Ptpdc1,
Ptpn1, Ptpn11, Ptpn12, Ptpn13, Ptpn14, Ptpn18, Ptpn2, Ptpn20, Ptpn21, Ptpn23, Ptpn3, Ptpn4, Ptpn5, Ptpn6, Ptpn7, Ptpn9, Ptpra, Ptprd, Ptpre, Ptprf, Ptprg, Ptprj, Ptprk, Ptprm, Ptprn,
Ptprn2, Ptprr, Ptprs, Ptprt, Ptpru, Ptprz1, Ptrh1, Ptrh2, Ptrhd1, Pts, Pttg1, Pttg1ip, Puf60, Pum1, Pum2, Pum3, Pura, Purb, Purg, Pus1, Pus10, Pus3, Pus7, Pus7l, Pusl1,
Pvalb, Pvr, Pwp2, Pwwp2a, Pwwp2b, Pwwp3a, Pwwp3b, Pxdc1, Pxdn, Pxk, Pxmp2, Pxmp4, Pxn, Pxt1, Pxylp1, Pycr1, Pycr2, Pycr3, Pygl, Pygo1, Pygo2, Pym1, Pyroxd1, Pyurf, Qdpr,
Qki, Qng1, Qpctl, Qprt, Qrfp, Qrfpr, Qrfprl, Qrich1, Qrsl1, Qser1, Qtgal, Qtman, Qtrt1, Qtrt2, R3hcc1, R3hcc1l, R3hdm1, R3hdm2, R3hdm4, Rab10, Rab11a, Rab11b, Rab11fip1, Rab11fip2, Rab11fip3,
Rab11fip4, Rab11fip5, Rab12, Rab13, Rab14, Rab15, Rab1a, Rab21, Rab22a, Rab23, Rab24, Rab26, Rab27a, Rab28, Rab29, Rab2a, Rab2b, Rab30, Rab31, Rab32, Rab33b, Rab34, Rab35, Rab36, Rab37,
Rab39a, Rab39b, Rab3a, Rab3b, Rab3c, Rab3d, Rab3gap2, Rab3il1, Rab3ip, Rab40b, Rab40c, Rab43, Rab4a, Rab4b, Rab5a, Rab5b, Rab5c, Rab5if, Rab6a, Rab6b, Rab7, Rab7b, Rab8a, Rabep1, Rabep2,
Rabepk, Rabgap1, Rabgap1l, Rabgef1, Rabggta, Rabggtb, Rabif, Rabl2, Rabl3, Rabl6, Rac1, Rac3, Racgap1, Rack1, Rad1, Rad17, Rad18, Rad21, Rad23a, Rad23b, Rad50, Rad51, Rad51ap1, Rad51ap2, Rad51c,
Rad51d, Rad52, Rad54b, Rad54l, Rad54l2, Rad9b, Radil, Rae1, Raet1e, Raf1, Rai1, Rai14, Rai2, Rala, Ralb, Ralgapa1, Ralgapa2, Ralgapb, Ralgds, Ralgps1, Ralgps2, Raly, Ramac, Ramacl, Ramp1,
Ramp2, Ran, Ranbp1, Ranbp10, Ranbp17, Ranbp2, Ranbp3, Ranbp6, Ranbp9, Rangap1, Rangrf, Rap1a, Rap1b, Rap1gap, Rap1gap2, Rap1gds1, Rap2a, Rap2c, Rapgef1, Rapgef2, Rapgef3, Rapgef4, Rapgef6, Rapgefl1, Raph1,
Rapsn, Rara, Rarb, Rarg, Rarres1, Rars1, Rars2, Rasa1, Rasa2, Rasa3, Rasa4, Rasal1, Rasal2, Rasal3, Rasd1, Rasd2, Rasef, Rasgef1a, Rasgef1b, Rasgef1c, Rasgrf1, Rasgrf2, Rasgrp1, Rasgrp2, Rasgrp3,
Rasgrp4, Rasl10a, Rasl10b, Rasl11a, Rasl11b, Rasl12, Rasl2-9, Rassf1, Rassf10, Rassf2, Rassf3, Rassf4, Rassf5, Rassf6, Rassf7, Rassf8, Raver1, Raver2, Rb1, Rb1cc1, Rbak, Rbbp4, Rbbp5, Rbbp6, Rbbp7,
Rbbp8, Rbbp9, Rbck1, Rbfa, Rbfox2, Rbfox3, Rbks, Rbl1, Rbl2, Rbm10, Rbm12, Rbm12b1, Rbm12b2, Rbm15, Rbm15b, Rbm17, Rbm18, Rbm19, Rbm20, Rbm22, Rbm24, Rbm25, Rbm26, Rbm27, Rbm3,
Rbm33, Rbm34, Rbm38, Rbm39, Rbm4, Rbm42, Rbm43, Rbm45, Rbm46, Rbm47, Rbm48, Rbm4b, Rbm5, Rbm6, Rbm7, Rbm8a, Rbms1, Rbms2, Rbmxl1, Rbmxl2, Rbp4, Rbpj, Rbpjl, Rbpms, Rbpms2,
Rbsn, Rbx1, Rc3h1, Rc3h2, Rcan1, Rcan2, Rcan3, Rcbtb1, Rcbtb2, Rcc1, Rcc1l, Rcc2, Rccd1, Rce1, Rchy1, Rcl1, Rcn1, Rcn2, Rcn3, Rcor1, Rcor2, Rcor3, Rcsd1, Rdh10, Rdh13,
Rdh14, Rdh5, Rdm1, Rec114, Rec8, Reck, Recql, Recql4, Reep2, Reep4, Reep5, Reep6, Relb, Relch, Rell1, Rell2, Reln, Relt, Rem1, Rem2, Repin1, Reps1, Reps2, Rer1, Rere,
Rerg, Resf1, Rest, Retreg1, Retreg2, Retreg3, Retsat, Rev1, Rev3l, Rex1bd, Rexo1, Rexo2, Rexo4, Rexo5, Rfc1, Rfc2, Rfc3, Rfc4, Rfc5, Rfesd, Rffl, Rfk, Rflna, Rflnb, Rfng,
Rft1, Rfwd3, Rfx1, Rfx2, Rfx3, Rfx4, Rfx5, Rfx7, Rfx8, Rfxap, Rgcc, Rgl1, Rgl2, Rgl3, Rgma, Rgmb, Rgp1, Rgs10, Rgs11, Rgs12, Rgs16, Rgs17, Rgs2, Rgs20, Rgs22,
Rgs3, Rgs6, Rgs7, Rgs9, Rgs9bp, Rhbdd1, Rhbdd2, Rhbdd3, Rhbdf1, Rhbdf2, Rhbdl1, Rhbdl3, Rhbg, Rheb, Rhebl1, Rhno1, Rhoa, Rhob, Rhobtb1, Rhobtb2, Rhobtb3, Rhoc, Rhod, Rhof, Rhog,
Rhoj, Rhoq, Rhot1, Rhot2, Rhou, Rhox13, Rhpn1, Rhpn2, Ribc1, Ric1, Ric3, Ric8a, Ric8b, Rictor, Rida, Rif1, Rigi, Riiad1, Rilp, Rilpl1, Rilpl2, Rimbp2, Rimkla, Rimklb, Rims1,
Rims2, Rims3, Rims4, Rin1, Rin3, Ring1, Rint1, Riok1, Riok2, Riok3, Riox2, Ripk1, Ripk2, Ripk4, Ripor1, Ripor2, Ripor3, Ripply1, Ripply2, Ripply3, Rit1, Rita1, Rln1, Rmc1, Rmdn1,
Rmdn3, Rmi1, Rmi2, Rmnd1, Rmnd5a, Rmnd5b, Rmp64, Rnase4, Rnaseh1, Rnaseh2a, Rnaseh2b, Rnaseh2c, Rnasek, Rnaset2a, Rnaset2b, Rnd1, Rnd2, Rnd3, Rnf10, Rnf103, Rnf11, Rnf111, Rnf113a1, Rnf113a2, Rnf114,
Rnf115, Rnf121, Rnf122, Rnf123, Rnf125, Rnf126, Rnf128, Rnf13, Rnf130, Rnf135, Rnf138, Rnf139, Rnf14, Rnf141, Rnf144a, Rnf144b, Rnf145, Rnf146, Rnf149, Rnf152, Rnf157, Rnf166, Rnf167, Rnf17, Rnf170,
Rnf182, Rnf185, Rnf186, Rnf187, Rnf19a, Rnf19b, Rnf2, Rnf20, Rnf207, Rnf208, Rnf212, Rnf213, Rnf214, Rnf215, Rnf216, Rnf217, Rnf220, Rnf224, Rnf227, Rnf24, Rnf31, Rnf32, Rnf34, Rnf38, Rnf39,
Rnf4, Rnf40, Rnf41, Rnf43, Rnf44, Rnf5, Rnf6, Rnf7, Rnf8, Rnft1, Rnft2, Rnh1, Rnmt, Rnpc3, Rnpep, Rnpepl1, Rnps1, Ro60, Robo1, Robo2, Robo3, Rock1, Rock2, Rogdi, Rom1,
Romo1, Ropn1, Ropn1l, Ror1, Ror2, Rora, Rorc, Rp2, Rp9, Rpa1, Rpa3, Rpain, Rpap1, Rpap2, Rpap3, Rpe, Rpf1, Rpf2, Rpgr, Rpgrip1, Rpgrip1l, Rph3a, Rpia, Rpl10, Rpl10a,
Rpl10l, Rpl11, Rpl12, Rpl13, Rpl13a, Rpl14, Rpl15, Rpl18, Rpl19, Rpl21, Rpl22, Rpl22l1, Rpl23, Rpl23a, Rpl24, Rpl26, Rpl27, Rpl27a, Rpl28, Rpl29, Rpl3, Rpl30, Rpl31, Rpl32, Rpl34,
Rpl35, Rpl35a, Rpl36, Rpl36a, Rpl37, Rpl37a, Rpl38, Rpl39, Rpl39l, Rpl3l, Rpl4, Rpl41, Rpl5, Rpl6, Rpl7, Rpl7a, Rpl7l1, Rpl8, Rpl9, Rplp0, Rplp2, Rpn1, Rpn2, Rpp14, Rpp21,
Rpp25, Rpp25l, Rpp30, Rpp38, Rprd1a, Rprd1b, Rprd2, Rprm, Rprml, Rps10, Rps11, Rps13, Rps14, Rps15, Rps15a, Rps16, Rps17, Rps18, Rps19, Rps19bp1, Rps2, Rps20, Rps21, Rps23rg1, Rps24,
Rps25, Rps26, Rps27, Rps27a, Rps27l, Rps28, Rps29, Rps3a1, Rps4x, Rps5, Rps6ka1, Rps6ka2, Rps6ka3, Rps6ka4, Rps6ka5, Rps6ka6, Rps6kb1, Rps6kc1, Rps6kl1, Rps8, Rps9, Rpsa, Rptor, Rpusd2, Rpusd3,
Rpusd4, Rrad, Rragb, Rragc, Rragd, Rras, Rras2, Rrbp1, Rreb1, Rrm1, Rrm2, Rrm2b, Rrn3, Rrp1, Rrp12, Rrp15, Rrp1b, Rrp36, Rrp7a, Rrp8, Rrp9, Rrs1, Rsad1, Rsbn1, Rsbn1l,
Rsf1, Rsl1d1, Rsl24d1, Rsph1, Rsph10b, Rsph3b, Rsph6a, Rspo4, Rspry1, Rsrc1, Rsrp1, Rsu1, Rtca, Rtcb, Rtel1, Rtf1, Rtf2, Rtkn, Rtkn2, Rtl5, Rtn1, Rtn2, Rtn3, Rtn4, Rtn4ip1,
Rtn4r, Rtn4rl1, Rtn4rl2, Rtraf, Rttn, Rubcn, Rufy1, Rufy2, Rufy3, Rufy4, Rundc1, Rundc3a, Rundc3b, Runx1t1, Runx2, Runx3, Rusc1, Rusc2, Rusf1, Ruvbl1, Ruvbl2, Rwdd1, Rwdd2a, Rwdd3, Rwdd4a,
Rxfp2, Rxfp3, Rxra, Rxrb, Rxrg, Rxylt1, Rybp, Ryk, Ryr1, Ryr2, Ryr3, S100a1, S100a10, S100a11, S100a13, S100a16, S100a3, S100a6, S100pbp, S1pr2, S1pr3, S1pr5, Saal1, Sack1b, Sack1d,
Sack1e, Sack1f, Sack1g, Sack1h, Sacm1l, Sacs, Sae1, Safb, Safb2, Sall3, Sall4, Samd1, Samd10, Samd12, Samd14, Samd15, Samd4, Samd5, Samd8, Samhd1, Samm50, Samtor, Sanbr, Sap25, Sap30,
Sap30l, Sapcd2, Sar1a, Sar1b, Saraf, Sarm1, Sarnp, Sars1, Sart1, Sart3, Sash1, Sass6, Sat1, Satb1, Satb2, Sav1, Saxo2, Saxo5, Saxo6, Saysd1, Sbds, Sbf1, Sbf2, Sbk1, Sbk2,
Sbno1, Sbno2, Sbspon, Sc5d, Scaf1, Scaf11, Scaf4, Scaf8, Scai, Scamp2, Scamp3, Scamp4, Scamp5, Scand1, Scap, Scara3, Scarb1, Scarb2, Sccpdh, Scd1, Scd2, Scd4, Scfd1, Scfd2, Scg2,
Scg3, Scg5, Scgb1c1, Schip1, Scin, Sclt1, Scly, Scmh1, Scml2, Scml4, Scn1a, Scn1b, Scn2a, Scn3b, Scn4b, Scn5a, Scn8a, Scn9a, Scnn1a, Scnn1b, Scnn1g, Sco1, Sco2, Scoc, Scp2,
Scpep1, Scrib, Scrn2, Scrn3, Scrt1, Sct, Scube1, Scube2, Scube3, Scx, Scyl1, Scyl2, Scyl3, Sdad1, Sdc1, Sdc2, Sdc3, Sdc4, Sdcbp, Sdcbp2, Sdccag8, Sde2, Sdf2, Sdf2l1, Sdf4,
Sdha, Sdhaf2, Sdhaf3, Sdhaf4, Sdhb, Sdhc, Sdhd, Sdk1, Sdk2, Sdr42e1, Sec11a, Sec11c, Sec13, Sec14l1, Sec14l2, Sec14l4, Sec14l5, Sec16a, Sec22a, Sec22b, Sec22c, Sec23b, Sec24a, Sec24b, Sec24c,
Sec24d, Sec31a, Sec31b, Sec61a1, Sec61a2, Sec61b, Sec61g, Sec62, Sec63, Secisbp2, Seh1l, Sel1l, Sel1l3, Selenbp1, Selenof, Selenoh, Selenoi, Selenok, Selenom, Selenon, Selenos, Selenot, Selenow, Selplg, Sem1,
Sema3b, Sema3c, Sema3d, Sema3e, Sema3f, Sema4a, Sema4b, Sema4c, Sema4d, Sema4g, Sema5a, Sema5b, Sema6a, Sema6b, Sema6c, Sema6d, Sema7a, Senp1, Senp2, Senp3, Senp5, Senp6, Senp7, Senp8, Sephs1,
Sephs2, Sepsecs, Septin1, Septin10, Septin11, Septin2, Septin3, Septin4, Septin5, Septin6, Septin7, Septin8, Septin9, Serac1, Serbp1, Serf1, Serf2, Sergef, Serhl, Serinc1, Serinc2, Serinc3, Serinc4, Serp1, Serp2,
Serpina3i, Serpinb5, Serpinb6a, Serpinb6c, Serpind1, Serpine1, Serpine2, Serpini1, Sertad1, Sertad2, Sertad3, Sertad4, Sertm1, Sesn1, Sesn2, Sesn3, Sestd1, Set, Setbp1, Setd1a, Setd1b, Setd2, Setd3, Setd5, Setd6,
Setd7, Setdb2, Setx, Sez6, Sez6l, Sez6l2, Sf1, Sf3a1, Sf3a2, Sf3a3, Sf3b1, Sf3b2, Sf3b3, Sf3b4, Sf3b6, Sfi1, Sfmbt1, Sfmbt2, Sfn, Sfpq, Sfr1, Sfrp1, Sfrp2, Sfrp4, Sfswap
